Organism: Gallus gallus
Source: Gene Ontology annotations
Aspect: biological process
Evidence codes: IEA electronic annotation

Genes annotated directly (2):
- INTU (inturned planar cell polarity protein): involved in, IEA
- WDPCP (WD repeat containing planar cell polarity effector): involved in, IEA

Further genes annotated to more specific terms (2):
HDAC1 SIX5

GO term: tongue morphogenesis
The process in which the anatomical structures of the tongue are generated and organized. The tongue is the movable, muscular organ on the floor of the mouth of most vertebrates, in man other mammals is the principal organ of taste, aids in the prehension of food, in swallowing, and in modifying the voice as in speech.
Identifier: GO:0043587
Synonyms: lingua morphogenesis
Parent terms: is a sensory organ morphogenesis; part of tongue development
Child terms with annotated genes: fungiform papilla morphogenesis (2)
